EPB42 (Homo sapiens): relations recorded in MSigDB transcription factor motif sets

EPB42 has its expression controlled by GATA1; GATA3; LMO2; ZEB1.